# medium-chain fatty acid biosynthetic process

Organism: Rattus norvegicus
Source: Gene Ontology annotations
Aspect: biological process
Evidence codes: IBA biological aspect of ancestor; IDA direct assay; IEA electronic annotation; ISO sequence orthology

The chemical reactions and pathways resulting in the formation of a medium-chain fatty acid. A medium-chain fatty acid has an aliphatic tail containing 6 to 12 carbons.

Genes annotated directly (6):
- Abhd1 (abhydrolase domain containing 1): involved in, IBA
- Abhd2 (abhydrolase domain containing 2, acylglycerol lipase): involved in, IBA
- Abhd3 (abhydrolase domain containing 3, phospholipase): involved in, IBA
- Acot7 (acyl-CoA thioesterase 7): involved in, ISO
- Olah (oleoyl-ACP hydrolase): involved in, IDA PMID:8446599; IEA; ISO
- Oxsm (3-oxoacyl-ACP synthase, mitochondrial): involved in, IEA; ISO

Identifier: GO:0051792
Synonyms: medium chain fatty acid biosynthesis; medium chain fatty acid biosynthetic process; medium-chain fatty acid anabolism; medium-chain fatty acid biosynthesis; medium-chain fatty acid formation; medium-chain fatty acid synthesis
Parent terms: is a fatty acid biosynthetic process; is a medium-chain fatty acid metabolic process
